protein localization to chromatin (GO:0071168)
Homo sapiens, miEAA, GO Annotations indirect mature

microRNAs (459):
hsa-let-7a-5p, hsa-let-7b-5p, hsa-let-7e-5p, hsa-miR-1-3p, hsa-miR-100-5p, hsa-miR-101-3p, hsa-miR-103a-3p, hsa-miR-107, hsa-miR-10b-3p, hsa-miR-1203, hsa-miR-122-5p, hsa-miR-1224-3p, hsa-miR-1225-3p, hsa-miR-1225-5p, hsa-miR-1227-3p, hsa-miR-1229-5p, hsa-miR-122b-3p, hsa-miR-1233-3p, hsa-miR-1233-5p, hsa-miR-1237-5p, hsa-miR-1247-3p, hsa-miR-1253, hsa-miR-125b-5p, hsa-miR-1267, hsa-miR-1273h-5p,
hsa-miR-128-3p, hsa-miR-1285-5p, hsa-miR-129-1-3p, hsa-miR-129-2-3p, hsa-miR-129-5p, hsa-miR-1296-5p, hsa-miR-1297, hsa-miR-1301-3p, hsa-miR-1303, hsa-miR-1304-3p, hsa-miR-1306-5p, hsa-miR-130a-3p, hsa-miR-130b-3p, hsa-miR-1322, hsa-miR-134-5p, hsa-miR-142-3p, hsa-miR-143-5p, hsa-miR-144-3p, hsa-miR-145-5p, hsa-miR-148a-3p, hsa-miR-148b-5p, hsa-miR-149-3p, hsa-miR-149-5p, hsa-miR-154-5p, hsa-miR-155-5p,
hsa-miR-15a-5p, hsa-miR-15b-5p, hsa-miR-16-1-3p, hsa-miR-16-5p, hsa-miR-17-5p, hsa-miR-1827, hsa-miR-183-5p, hsa-miR-18a-5p, hsa-miR-18b-5p, hsa-miR-191-5p, hsa-miR-1910-3p, hsa-miR-1910-5p, hsa-miR-192-5p, hsa-miR-193b-3p, hsa-miR-196a-3p, hsa-miR-196a-5p, hsa-miR-196b-5p, hsa-miR-1976, hsa-miR-19a-3p, hsa-miR-19b-3p, hsa-miR-203a-3p, hsa-miR-206, hsa-miR-20a-3p, hsa-miR-20b-5p, hsa-miR-21-3p,
hsa-miR-21-5p, hsa-miR-210-3p, hsa-miR-215-5p, hsa-miR-216a-3p, hsa-miR-216a-5p, hsa-miR-216b-5p, hsa-miR-218-5p, hsa-miR-22-3p, hsa-miR-221-3p, hsa-miR-221-5p, hsa-miR-222-3p, hsa-miR-223-3p, hsa-miR-2276-3p, hsa-miR-2355-5p, hsa-miR-23a-3p, hsa-miR-24-3p, hsa-miR-2467-3p, hsa-miR-26a-5p, hsa-miR-26b-3p, hsa-miR-26b-5p, hsa-miR-27a-3p, hsa-miR-27b-3p, hsa-miR-2909, hsa-miR-296-5p, hsa-miR-29b-3p,
hsa-miR-301a-3p, hsa-miR-301b-3p, hsa-miR-302a-3p, hsa-miR-302b-3p, hsa-miR-302c-3p, hsa-miR-302d-3p, hsa-miR-302e, hsa-miR-3065-5p, hsa-miR-30a-5p, hsa-miR-30b-3p, hsa-miR-30b-5p, hsa-miR-30c-1-3p, hsa-miR-30c-2-3p, hsa-miR-30c-5p, hsa-miR-30d-5p, hsa-miR-30e-3p, hsa-miR-30e-5p, hsa-miR-31-5p, hsa-miR-3118, hsa-miR-3120-3p, hsa-miR-3120-5p, hsa-miR-3121-5p, hsa-miR-3122, hsa-miR-3123, hsa-miR-3128,
hsa-miR-3135b, hsa-miR-3136-5p, hsa-miR-3140-3p, hsa-miR-3148, hsa-miR-3150b-3p, hsa-miR-3157-3p, hsa-miR-3160-3p, hsa-miR-3163, hsa-miR-3189-3p, hsa-miR-3192-5p, hsa-miR-3199, hsa-miR-32-5p, hsa-miR-320a-3p, hsa-miR-323b-3p, hsa-miR-329-3p, hsa-miR-335-3p, hsa-miR-335-5p, hsa-miR-339-5p, hsa-miR-34a-5p, hsa-miR-34b-3p, hsa-miR-34c-3p, hsa-miR-34c-5p, hsa-miR-3529-5p, hsa-miR-3606-3p, hsa-miR-3612,
hsa-miR-3613-3p, hsa-miR-3613-5p, hsa-miR-3614-5p, hsa-miR-3616-3p, hsa-miR-362-3p, hsa-miR-3622a-3p, hsa-miR-3622b-3p, hsa-miR-3652, hsa-miR-3658, hsa-miR-365a-5p, hsa-miR-365b-5p, hsa-miR-3664-3p, hsa-miR-3664-5p, hsa-miR-3665, hsa-miR-3666, hsa-miR-3668, hsa-miR-367-5p, hsa-miR-3675-3p, hsa-miR-3677-5p, hsa-miR-3679-3p, hsa-miR-3681-3p, hsa-miR-3686, hsa-miR-3689a-3p, hsa-miR-3689b-3p, hsa-miR-3689c,
hsa-miR-3714, hsa-miR-371b-5p, hsa-miR-372-3p, hsa-miR-373-3p, hsa-miR-373-5p, hsa-miR-374a-5p, hsa-miR-375-3p, hsa-miR-377-5p, hsa-miR-379-5p, hsa-miR-383-3p, hsa-miR-383-5p, hsa-miR-3913-5p, hsa-miR-3925-5p, hsa-miR-3927-3p, hsa-miR-3929, hsa-miR-3934-5p, hsa-miR-3941, hsa-miR-3944-5p, hsa-miR-421, hsa-miR-4252, hsa-miR-4257, hsa-miR-4258, hsa-miR-4264, hsa-miR-4266, hsa-miR-4277,
hsa-miR-4279, hsa-miR-4282, hsa-miR-4284, hsa-miR-4290, hsa-miR-4295, hsa-miR-4327, hsa-miR-433-3p, hsa-miR-4422, hsa-miR-4423-5p, hsa-miR-4428, hsa-miR-4430, hsa-miR-4433a-3p, hsa-miR-4433b-3p, hsa-miR-4439, hsa-miR-4446-5p, hsa-miR-4447, hsa-miR-4451, hsa-miR-4453, hsa-miR-4460, hsa-miR-4465, hsa-miR-4472, hsa-miR-4475, hsa-miR-4478, hsa-miR-4487, hsa-miR-4488,
hsa-miR-449a, hsa-miR-449b-5p, hsa-miR-450a-1-3p, hsa-miR-4511, hsa-miR-4512, hsa-miR-4513, hsa-miR-452-5p, hsa-miR-4536-5p, hsa-miR-4537, hsa-miR-4538, hsa-miR-454-3p, hsa-miR-455-3p, hsa-miR-4633-5p, hsa-miR-4639-3p, hsa-miR-4643, hsa-miR-4649-3p, hsa-miR-4650-3p, hsa-miR-4652-3p, hsa-miR-466, hsa-miR-4660, hsa-miR-4668-5p, hsa-miR-4670-3p, hsa-miR-4671-3p, hsa-miR-4683, hsa-miR-4687-5p,
hsa-miR-4689, hsa-miR-4695-5p, hsa-miR-4696, hsa-miR-4697-5p, hsa-miR-4698, hsa-miR-4708-3p, hsa-miR-4709-3p, hsa-miR-4711-3p, hsa-miR-4713-5p, hsa-miR-4714-3p, hsa-miR-4722-3p, hsa-miR-4722-5p, hsa-miR-4724-5p, hsa-miR-4727-3p, hsa-miR-4727-5p, hsa-miR-4728-5p, hsa-miR-4736, hsa-miR-4743-3p, hsa-miR-4762-5p, hsa-miR-4768-3p, hsa-miR-4769-3p, hsa-miR-4772-3p, hsa-miR-4775, hsa-miR-4779, hsa-miR-4784,
hsa-miR-4789-3p, hsa-miR-4789-5p, hsa-miR-4797-3p, hsa-miR-4799-5p, hsa-miR-484, hsa-miR-485-5p, hsa-miR-486-3p, hsa-miR-490-3p, hsa-miR-498-5p, hsa-miR-5001-3p, hsa-miR-504-3p, hsa-miR-5047, hsa-miR-505-5p, hsa-miR-5088-3p, hsa-miR-509-3-5p, hsa-miR-510-5p, hsa-miR-512-5p, hsa-miR-513a-3p, hsa-miR-513c-3p, hsa-miR-5186, hsa-miR-5189-3p, hsa-miR-5190, hsa-miR-519a-3p, hsa-miR-519b-3p, hsa-miR-519c-3p,
hsa-miR-520a-3p, hsa-miR-520b-3p, hsa-miR-520c-3p, hsa-miR-520d-3p, hsa-miR-520e-3p, hsa-miR-520f-5p, hsa-miR-532-5p, hsa-miR-544a, hsa-miR-548ac, hsa-miR-548ae-3p, hsa-miR-548ah-3p, hsa-miR-548aj-3p, hsa-miR-548am-3p, hsa-miR-548aq-3p, hsa-miR-548as-3p, hsa-miR-548b-3p, hsa-miR-548bb-3p, hsa-miR-548d-3p, hsa-miR-548d-5p, hsa-miR-548e-5p, hsa-miR-548h-3p, hsa-miR-548j-3p, hsa-miR-548x-3p, hsa-miR-548z, hsa-miR-552-3p,
hsa-miR-555, hsa-miR-5571-5p, hsa-miR-5579-3p, hsa-miR-558, hsa-miR-5582-3p, hsa-miR-5589-3p, hsa-miR-5680, hsa-miR-5690, hsa-miR-5692a, hsa-miR-5693, hsa-miR-5694, hsa-miR-5698, hsa-miR-570-3p, hsa-miR-574-5p, hsa-miR-577, hsa-miR-580-3p, hsa-miR-584-3p, hsa-miR-593-5p, hsa-miR-603, hsa-miR-6073, hsa-miR-6077, hsa-miR-6079, hsa-miR-6086, hsa-miR-6124, hsa-miR-615-3p,
hsa-miR-616-5p, hsa-miR-619-3p, hsa-miR-624-3p, hsa-miR-629-3p, hsa-miR-648, hsa-miR-6499-3p, hsa-miR-6499-5p, hsa-miR-650, hsa-miR-6500-3p, hsa-miR-6501-5p, hsa-miR-6504-3p, hsa-miR-6511a-5p, hsa-miR-6513-3p, hsa-miR-6513-5p, hsa-miR-6516-5p, hsa-miR-657, hsa-miR-665, hsa-miR-668-5p, hsa-miR-6715a-3p, hsa-miR-6720-3p, hsa-miR-6727-3p, hsa-miR-6736-3p, hsa-miR-6738-3p, hsa-miR-6746-5p, hsa-miR-6747-3p,
hsa-miR-6750-3p, hsa-miR-6757-3p, hsa-miR-6765-3p, hsa-miR-6770-5p, hsa-miR-6771-5p, hsa-miR-6778-5p, hsa-miR-6779-3p, hsa-miR-6779-5p, hsa-miR-6780a-5p, hsa-miR-6781-5p, hsa-miR-6785-5p, hsa-miR-6786-3p, hsa-miR-6787-3p, hsa-miR-6788-5p, hsa-miR-6791-3p, hsa-miR-6793-3p, hsa-miR-6794-3p, hsa-miR-6799-5p, hsa-miR-6807-5p, hsa-miR-6808-5p, hsa-miR-6809-5p, hsa-miR-6817-5p, hsa-miR-6819-3p, hsa-miR-6827-5p, hsa-miR-6828-5p,
hsa-miR-6829-3p, hsa-miR-6831-5p, hsa-miR-6835-3p, hsa-miR-6840-3p, hsa-miR-6846-5p, hsa-miR-6848-5p, hsa-miR-6855-3p, hsa-miR-6857-3p, hsa-miR-6858-5p, hsa-miR-6867-3p, hsa-miR-6867-5p, hsa-miR-6874-3p, hsa-miR-6877-3p, hsa-miR-6883-5p, hsa-miR-6884-5p, hsa-miR-6888-3p, hsa-miR-6888-5p, hsa-miR-6890-3p, hsa-miR-6893-5p, hsa-miR-6894-5p, hsa-miR-6895-5p, hsa-miR-7-5p, hsa-miR-708-5p, hsa-miR-7106-5p, hsa-miR-7108-3p,
hsa-miR-7151-3p, hsa-miR-7154-5p, hsa-miR-7160-3p, hsa-miR-7160-5p, hsa-miR-744-3p, hsa-miR-7851-3p, hsa-miR-7852-3p, hsa-miR-7855-5p, hsa-miR-7856-5p, hsa-miR-8052, hsa-miR-8060, hsa-miR-8062, hsa-miR-8063, hsa-miR-8073, hsa-miR-8485, hsa-miR-874-3p, hsa-miR-874-5p, hsa-miR-875-3p, hsa-miR-877-5p, hsa-miR-887-5p, hsa-miR-888-5p, hsa-miR-890, hsa-miR-892a, hsa-miR-9-5p, hsa-miR-92a-1-5p,
hsa-miR-92a-2-5p, hsa-miR-92a-3p, hsa-miR-92b-3p, hsa-miR-93-3p, hsa-miR-935, hsa-miR-940, hsa-miR-942-3p, hsa-miR-943, hsa-miR-99a-5p
